Organism: Macaca mulatta
Source: Gene Ontology annotations
Aspect: biological process
Evidence codes: IEA electronic annotation

Genes annotated directly (1):
- RBPJ (recombination signal binding protein for immunoglobulin kappa J region): involved in, IEA

GO term: positive regulation of ephrin receptor signaling pathway
Any process that activates or increases the frequency, rate or extent of ephrin receptor signaling pathway.
Identifier: GO:1901189
Synonyms: activation of Eph receptor signaling pathway; activation of Eph receptor signalling pathway; positive regulation of Eph receptor signaling pathway; positive regulation of Eph receptor signalling pathway; up regulation of Eph receptor signaling pathway; up regulation of Eph receptor signalling pathway
Parent terms: is a positive regulation of signal transduction; is a regulation of ephrin receptor signaling pathway
Regulates: positively regulates ephrin receptor signaling pathway
